# arginine metabolic process

Organism: Homo sapiens
Source: Harmonizome dataset GO Biological Process Annotations 2015
Set type: biological process

The chemical reactions and pathways involving arginine, 2-amino-5-(carbamimidamido)pentanoic acid. (Gene Ontology, GO_0006525)

Genes (16):
AGMAT, ARG1, ARG2, ART4, ASL, ASS1, CAD, CPS1, DDAH1, DDAH2, FAH, NAGS, NOS1, NOS2, NOS3, OTC

Link: http://amigo.geneontology.org/amigo/term/GO:0006525
